Organism: Homo sapiens
Source: DisGeNET, all sources
Class: Disease or Syndrome

Score 0.3 or more (1):
- AVP (arginine vasopressin)

Score 0.1 to 0.3 (3):
- ELOVL7 (ELOVL fatty acid elongase 7)
- FBXO47 (F-box protein 47)
- LINC02210-CRHR1 (LINC02210-CRHR1 readthrough)

Score below 0.1, mostly text-mined (4):
- FYN (FYN proto-oncogene, Src family tyrosine kinase)
- SNCA (synuclein alpha)
- HRH3 (histamine receptor H3)
- SYNM (synemin)

Disease: Shy-Drager Syndrome
UMLS: C0037019
